Osteocyte Bone Human
Homo sapiens, Enrichr library CellMarker 2024

Set type: marker genes of a cell type
Resource: http://bio-bigdata.hrbmu.edu.cn/CellMarker/

Genes (17):
- COL1A1 (collagen type I alpha 1 chain)
- FGF23 (fibroblast growth factor 23)
- CD44 (CD44 molecule (IN blood group))
- IBSP (integrin binding sialoprotein)
- GJA1 (gap junction protein alpha 1)
- SPP1 (secreted phosphoprotein 1)
- RUNX2 (RUNX family transcription factor 2)
- DMP1 (dentin matrix acidic phosphoprotein 1)
- SP7 (Sp7 transcription factor)
- MEPE (matrix extracellular phosphoglycoprotein)
- ALPP (alkaline phosphatase, placental)
- SOST (sclerostin)
- SPARC (secreted protein acidic and cysteine rich)
- MMP9 (matrix metallopeptidase 9)
- BMP2 (bone morphogenetic protein 2)
- PHEX (phosphate regulating endopeptidase X-linked)
- BGLAP (bone gamma-carboxyglutamate protein)
